HOXA7 (homeobox A7)
Homo sapiens, ChEA3 tissue library, skin

Content: genes co-expressed with the factor in samples of this tissue

Co-expressed genes (300):
GABARAPL2, CTD-2287O16.1, CD9, RP11-569G9.7, TFAP2C, RALA, CH507-9B2.9, NPY1R, PRSS16, MKRN1, TUSC1, PEX11B, RAB3D, LRRC75A, RAB1A, CLDN8, C11orf71, OARD1, RAB14, TRA2A, RPL23, MYLK4, ZFAND6, RAB6A, CCL15-CCL14,
AC025335.1, MEAF6, GJA1, MRFAP1L1, PPP6C, CD1A, CNTD1, SRRM1, PSMD5, UBE2E2, PCMTD1, NPTN, OTUD1, YTHDF1, PDCD4, SLC22A5, ZNF273, YTHDF2, TRIT1, SPAG16, RAB40B, LDLRAD3, GLTP, PROM2, TMPRSS11GP,
GIPC2, BTC, CA13, ZBTB18, MAT2B, C1orf210, RERGL, ZC2HC1A, MTMR11, PANK1, ID4, SRSF2, GAL3ST4, POLR2M, RP11-35D5.4, SLC22A3, AL928654.7, AC002310.17, CLEC2A, TSPAN13, TUFT1, BPIFC, PREPL, GLCCI1, MIR1199,
NHLH2, ANKRD46, LRRC1, TMEM9B, SIAH1, GCH1, MYB, AC005251.3, AADACL2, TNFRSF13C, PPP1R14C, ACADL, MMD, CCDC152, PPP1R2, KRT10-AS1, PHYHIPL, USP6, CTNNBIP1, ARHGEF35, CDC37L1, CD1E, NAP1L2, LSM14A, RP1-278E11.3,
SH3BP2, SLC49A4, XK, IQANK1, YTHDC1, COIL, XG, STK24, LAPTM4A, ENDOU, CLCN3, RABL2A, HAL, MANSC1, HNRNPA1P33, AXIN2, BCL11B, CHPT1, NEIL2, OR7E28P, NDUFA5, H3-3B, FOXQ1, KLRF2, H3-3A,
CLDN16, HIPK1, NACA4P, GATM, FAM153A, SMIM14, KRT77, BRD3OS, CCL14, RWDD4, RFFL, RNF149, SMNDC1, P2RY1, ZNF677, MTATP6P26, BLOC1S2, ANKRD62P1, MTND5P26, CTD-2290C23.1, IER3IP1, SHLD2P1, DLG5, CNTNAP3B, PPP4R3A,
FAM153B, PPP3CB, IKZF5, SLC15A1, ZBTB43, RIOX2, CSTA, ZNF548, OTUD7A, PLEKHF2, KMT2E, CLPX, SRGAP2C, TPRG1, TIFA, RPL27, MAP4K5, RABL2B, SLC28A3, TTC32, NEBL, NACA3P, CLDND1, NMNAT3, FBXW7,
PCDHB4, RUNDC3B, LRIT2, MAF, RAB2B, UBE4B, VBP1, GTF2IP1, KIF21A, RAMAC, CPEB2, SS18L1, UVSSA, CLINT1, NCCRP1, TFAP2A, HECA, NAB1, LRATD1, GNAI1, AC005351.1, LENG9, UBE2B, TAPT1, ISOC1,
KLRA1P, OBI1, BTBD16, BLCAP, C5orf15, RP11-452N17.1, UBE2N, WIF1, CPEB3, RPL38, EAF1, TNFRSF19, BCL11A, EPPK1, EIF4E, UNC5CL, SULT1E1, SMIM13, GABPB2, RAB28, C5orf46, PLA2G4D, PPM1B, NDFIP2, KLF5,
NMU, KDM2B, PRIMPOL, BMP7, MTHFD2L, RCCD1, ETFBKMT, GRHL2, RHNO1, YPEL2, FDX1, CDC42SE2, RPS24P8, REEP1, SNIP1, SORD, RETREG1, RPL41P2, SERPINB13, R3HDM2, FAM204A, MBIP, TM2D3, NPM1P41, ANGPTL5,
ZNF418, RP11-511I11.1, LMBRD1, EGLN1, DLG2, NDUFC2, TRAPPC6B, AQP3, RALYL, GSTA4, CFAP68, C1orf56, P2RY14, FSCN3, RPS11, SORD2P, SLC19A2, PCYT1A, GHITM, GLB1L3, RTN1, MBNL2, CNOT6, DEFB1, SHTN1,
TMEM128, MPZL3, DAPL1, CLDN23, TMBIM4, ADTRP, DOK4, FBXO3, TET3, RAB11A, AC090498.1, ARHGAP12, AFTPH, GAN, RMI1, RCOR3, TOB2, PAQR7, MAFB, ZNF772, VPS36, HOXA3, KIF13A, HNRNPA0, PGRMC2
